Organism: Homo sapiens
Source: Enrichr library ProteomicsDB 2020
Set type: proteins with high abundance in a cell line or tissue by mass spectrometry
Resource: https://www.proteomicsdb.org/

Genes (527):
FCER1G, MLEC, MYH10, TIMM50, ARHGEF2, QPCTL, MPP2, UBE2G2, PARP1, OSBPL1A, RER1, CCPG1, POLI, SCCPDH, WWOX, TRPV2, PLXNA1, UGGT2, ETFB, KHSRP, EDEM3, TPCN1, ATP1B3, TRERF1, METTL9,
ATP6V1H, AP5Z1, SCARB2, PRKDC, NDUFAF5, CDS2, GNS, ERP44, KIAA0930, LRPAP1, SPATA20, FBXO11, EI24, LONP1, TMEM120A, ARSA, UPP1, ASPDH, UGCG, ICAM1, P3H1, MRPS15, PPTC7, HADHA, NPC1L1,
NAPRT, ESYT2, SYNGR1, FNDC3A, EEF2, SFPQ, CMTM7, BARD1, PYGL, SEL1L3, SLC35B2, LMBRD1, NARF, PRKD1, NCSTN, APOE, GNPTG, SLC7A1, LAMA1, WDR81, CHPF, EHHADH, GNB1, FYCO1, PLOD3,
CNP, ITPKB, REST, GTF2I, RHOT1, ATP6V1B2, P4HB, MAN2A2, PRKCSH, MTO1, TRAM1, TSPAN10, SELENOI, DIP2B, MANSC1, HPS5, MOGS, SLC3A2, SPTBN1, ACLY, PHF12, CLCN7, GPD2, NRP2, RMDN3,
RETSAT, IARS2, XRCC5, HSP90B1, TIMP2, CDH1, ZBTB2, VCP, L1CAM, ATP7A, VPS16, TRAP1, ALDH4A1, PPT2, CALR, ATM, TMEM214, CCDC47, ATP13A1, NPC1, SEC61A1, ENO2, SLC67A1, NDUFS2, ISYNA1,
EPHX1, DNAJC16, MTMR10, STXBP1, VPS13D, STK11IP, ZFYVE26, SNX16, NDEL1, GOLGA5, USP32, TMEM50A, ATP6V1A, PYGB, IQGAP1, TBC1D7, CTSL, MSH5, LMTK2, LETM1, RENBP, CD44, AP3S2, ABCB6, HSPA9,
GALE, STX7, STX12, MLYCD, POR, COL14A1, PBXIP1, KANK2, ACP6, SND1, PTPN1, PI4K2A, DDX1, SLC25A5, ST3GAL4, PRKAR1A, HSP90AB1, RAB27A, ATP11A, INTS15, FAR1, CHID1, TNRC18, TMEM245, CYP7B1,
ISOC2, TMEM205, EVI5, HDLBP, WARS1, PIGG, OSBP, TUFM, AGAP2, APOH, ARHGEF40, AHDC1, FMN1, FASN, ATP12A, CPOX, WASL, DCLK1, RPN1, UTP25, CLPTM1, KCTD15, SS18L2, TPR, CAND1,
NDUFS1, ACAT1, DEPDC7, SLC26A2, TPPP, DDX17, PITRM1, MAN1B1, LATS1, EPS8, LGALS3BP, AIFM1, USP40, THAP2, CALU, PDIA4, SUCLG2, SUPT6H, UBA2, APMAP, ATAD3A, GPR180, VAC14, CTNNB1, EXT2,
STT3A, ACTN4, ACAD9, MELTF, GSN, SDF4, WRNIP1, ITGB8, GLS, ACSL3, TM9SF1, CPQ, TTF2, CBR3, CD320, FKBP9, ACSL4, GTF2H4, MDH2, LAMP2, MTIF2, CUL7, TTC31, TRMT5, SEPTIN11,
PTPRG, DOCK7, CKAP4, LAMP1, ITGAV, PLXNA2, ALDH2, NPEPPS, SEC23A, ADAM10, MXRA7, EPB41L3, CD63, CPD, ZFYVE16, PDIA6, ARL6IP5, CNRIP1, SIL1, LMF2, GLA, MLPH, SENP6, GTF2IRD1, DPP3,
PEPD, GBA1, DPP7, SCIN, LAMB2, MYO1D, HSPH1, LYST, LRRC8E, UBE4A, LRRC59, RNF5, VARS2, ANKFY1, BRMS1L, TNRC6C, SIK2, ATP5F1B, NEDD4L, PTGFRN, CSPG4, ANKS1A, EIF4B, GOT2, HSPD1,
SREBF2, GCC2, CD68, MPDU1, ACADVL, PIGT, MGST2, MMUT, ALDH18A1, HARS2, PPFIA1, SLC37A4, VKORC1, TMF1, MDH1, ACO2, EARS2, HSPA8, MGAT5, USO1, PIR, SSR1, SLC7A5, PDPR, CTNND1,
SFXN3, VAT1, OPA1, AMDHD2, TNPO1, MCAM, PKD2, GCAT, KATNAL2, RPS6KA5, UGGT1, GFM1, PGM1, TEP1, AFG3L2, AARS2, HYOU1, SRPRB, ABHD6, MBLAC2, PKLR, CLMN, ATP5F1A, PSPC1, DHX40,
ALDH1A2, CYB5R1, UBIAD1, TM7SF3, SNX14, TTC21B, NOMO1, KDM5A, SLC52A2, KIAA0319L, FUCA2, QPCT, MICAL3, DNAJC10, NARS2, SF3A1, STARD13, ZBTB25, MFSD1, LRPPRC, SCG2, SYTL2, TSPAN3, CTHRC1, TMEM135,
ACOT7, CYP27A1, SLC25A11, GFM2, ERGIC3, GOLT1B, SUCLA2, PDIA3, HACD3, NARS1, ATP6V1C1, KTN1, STX3, GHDC, IGF1R, NAGLU, SPNS1, HSP90AA1, TXNDC5, POLDIP2, ATP2A2, B4GALT7, HSPA4, ALDH1B1, LARP6,
FAHD2A, HADHB, KPNB1, NAA25, RFX1, TBX3, MRE11, CTNNA1, NHLRC3, ARHGEF17, TOMM70, HEXA, FH, AUP1, ERP29, EPC1, APOD, SHMT2, CORO1C, CBFA2T2, PNPT1, TARS2, MTX1, SCAMP2, GYPC,
GDAP2, IDH3A, FAAP100, GGCX, ARMC9, MAGED2, NT5DC3, CEACAM1, SARS2, AGTRAP, PHF21A, CANX, SDCBP, NEU1, RPN2, UTS2, EOGT, TPP2, FASTKD1, EMC1, TCF25, ATP1A1, MTHFD1, SLC25A13, GNPTAB,
SORT1, ECM1, SARM1, ATRN, PPP1CC, LNPK, SCRIB, TPP1, CASZ1, SF3A3, TBC1D8B, AP1B1, MLC1, ESYT1, ZFPL1, ACSS1, RAB5C, PC, RDX, CSPP1, PLOD1, SEC63, SEC62, CAPG, MME,
PIK3C2G, ELOVL1, VPS35, AP1G1, HSPA2, NUDT19, MAVS, RRBP1, FES, SLC27A3, AGPS, DHRS13, ABCD1, CS, SLC12A9, AKR1A1, NNT, ERCC2, SLC30A5, UQCRC1, CLPX, ADAT1, ERC1, A2M, ACAD10,
ICMT, AP5B1, RGL2, SLC39A7, PGM3, MINK1, GANAB, GGT7, GPNMB, PPOX, IGSF8, CPVL, GDAP1, ALG11, WDFY1, PRR12, KDM6A, IL1RAP, MACROD1, CEP152, NCAM1, CTNNA2, SLC25A3, ARHGAP39, ALDH9A1,
ASAH1, LONP2

Set: Melanoma UACC-257 BTO:0004233 P001897
